Relations of Homo sapiens PITPNB in MSigDB transcription factor motif sets, through Pathway Commons

PITPNB has its expression controlled by ETS2; MEIS1.